MP:0000279 ventricular hypoplasia
Mus musculus, Enrichr library MGI Mammalian Phenotype 2017

Set type: genes associated with a phenotype

Genes (25):
Bmp10, Cyp51, Epor, Epo, Fgfr2, Foxm1, Grk2, Hand1, Lats2, Med1, Med24, Mef2c, Myh10, Naca, Nprl3, Pard3, Pbrm1, Pitx2, Prdm16, Rxra, Sec24b, Smyd1, Tab1, Th, Ttn
